Gene signatures from one study
Organism: Homo sapiens
Source: MSigDB 2026.2.Hs, chemical and genetic perturbations
Publication: Claus EB et al., PMID 18172325
Datasets: GSE9438

An association between hormones and meningioma has been postulated. No data exist that examine gene expression in meningioma by hormone receptor status. The data are surgical specimens from 31 meningioma patients undergoing neurosurgical resection at Brigham and Women's Hospital from March 15, 2004 to May 10, 2005. Progesterone and estrogen hormone receptors (PR and ER, respectively) were measured via immunohistochemistry and compared with gene expression profiling results. The sample is 77% female with a mean age of 55.7 years. Eighty percent were grade 1 and the mean MIB was 6.2, whereas 33% and 84% were ER+ and PR+, respectively. Gene expression seemed more strongly associated with PR status than with ER status. Genes on the long arm of chromosome 22 and near the neurofibromatosis type 2 (NF2) gene (22q12) were most frequently noted to have expression variation, with significant up-regulation in PR+ versus PR- lesions, suggesting a higher rate of 22q loss in PR- lesions. Pathway analyses indicated that genes in collagen and extracellular matrix pathways were most likely to be differentially expressed by PR status. These data, although preliminary, are the first to examine gene expression for meningioma cases by hormone receptor status and indicate a stronger association with PR than with ER status. PR status is related to the expression of genes near the NF2 gene, mutations in which have been identified as the initial event in many meningiomas. These findings suggest that PR status may be a clinical marker for genetic subgroups of meningioma and warrant further examination in a larger data set.

CLAUS_PGR_POSITIVE_MENINGIOMA_DN
Genes down-regulated in meningioma samples positive for PGR compared to those without the receptor. Source: Table 1: Down-regulated.
12 genes: BACE2, BCL2, EDNRA, FMNL3, FSTL1, HEG1, MAP4K4, MEGF9, NLN, PDGFRB, SOX4, TM4SF1

CLAUS_PGR_POSITIVE_MENINGIOMA_UP
Genes up-regulated in meningioma samples positive for PGR compared to those without the receptor. Source: Table 1: Up-regulated.
10 genes: ARLN, BLTP1, FAT4, NDUFA6, PEX11A, PNMA8A, SERPINB1, SLC24A3, SLC47A1, SNRPD3
